Organism: Homo sapiens
Source: Human Phenotype Ontology gene annotations

Genes with this phenotype in their diseases (4):
- GNE (glucosamine (UDP-N-acetyl)-2-epimerase/N-acetylmannosamine kinase): GNE myopathy (ORPHA:602, frequent)
- BAG3 (BAG cochaperone 3): Charcot-Marie-Tooth disease axonal type 2JJ (OMIM:621095, 1/1)
- FLNC (filamin C): FLNC-related handgrip and calf weakness-distal myopathy (ORPHA:63273, frequent)
- MYOT (myotilin): Distal myotilinopathy (ORPHA:98911, frequent)

Phenotype: Hip flexor weakness
Reduced ability to flex the femur, that is, to pull the knee upward.
Identifier: HP:0012515
Parent terms: is a Pelvic girdle muscle weakness
